# Interleukin-2 signaling

Organism: Homo sapiens
Source: miEAA, miRPathDB Reactome mature

microRNAs (1):
hsa-miR-23b-3p
